Gene set: INTRACELLULAR SIGNALING AND CYTOSKELETAL DYNAMICS
Species: Homo sapiens
Database: Enrichr library CM4AI U2OS Protein Localization Assemblies
Set type: subunits of a protein complex or assembly
Resource: https://cm4ai.org/

Genes (152):
ABLIM1 AFDN AHNAK2 AKAP13 ANKS1A ARAF ARHGAP21 ATXN1 ATXN1L BECN1 BICC1 BRAF BUB1B-PAK6 CASK CBARP CDC42BPG CDK14 CDK17 CDR2L CEP112 CEP89 CEP95 CFAP410 CGN CGNL1
CHEK1 CIC CLASP1 CLIP4 CREB3L2 CRTC2 DENND4A DENND4C DOCK4 DYRK1A DZIP1L EPB41 EPN2 ERC1 ERRFI1 FAM110A FAM110B FAM53B FOXO1 GAPVD1 HAUS1 HDAC4 HDAC5 HDAC6 HDAC7
HIVEP1 ISCU ITPRID2 JCAD KIF21B KIF5B KIF5C KLC3 KLC4 KSR1 LMO7 LPIN1 LPIN2 LPIN3 LURAP1 MAP2K4 MAP3K2 MAP3K20 MAP3K3 MAPK10 MAPK8IP1 MAPK9 MAPKBP1 MAST2 MEX3B
MICALL1 MIIP MPRIP MTMR3 PABIR2 PACS2 PAK4 PARD3 PARP8 PFKFB2 PFKFB4 PI4KB PIK3R4 PLEKHA7 PNRC2 PPFIBP1 PPIL2 PPIP5K1 PPIP5K2 PPM1H PPP1R3D PPP1R3E PRKCI PSD3 PTPDC1
PTPN21 PTPN4 R3HDM1 RAB11FIP1 RALGPS2 RFX7 RFXANK RGS12 RHBDF1 RIPOR1 RNASE3 SACK1G SAMD4A SAMD4B SASH1 SH2B3 SH2D5 SH3BP5L SH3RF3 SHANK2 SIPA1 SIPA1L3 SNTB2 SPEG SPIRE1
STK24 STK4 TAOK1 TBC1D4 TEAD2 TESK2 TFE3 TIAM1 TNFAIP3 TP53BP2 TSC1 TSC2 TUT4 UACA USP8 VPS13D WDR62 WNK1 WWTR1 YAP1 YWHAB YWHAE YWHAG YWHAQ ZBTB21
ZC3H12C ZNF395
